# SHOX (SHOX homeobox)

Organism: Homo sapiens
Source: ChEA3 tissue library, cervix
Content: genes co-expressed with the factor in samples of this tissue

Co-expressed genes (300):
ZNF688, DAW1, CELF4, RHD, RP11-451G4.2, RP11-354K4.1, RP11-154D6.2, BTBD7P1, DPP6, ANKS4B, AICDA, GPLD1, RAB12, CRPPA, RP4-569D19.5, MIR9-1HG, KLLN, RBFOX3, ZNF333, PCDH9, PTGIR, RP5-994D16.11, DPPA4, ATP8A2, PARD6B,
RSRC1, CNKSR2, NIFKP4, COMP, GPR35, NEK5, LIN52, HEPACAM, PDE11A, ZNF570, ZNF414, CACNA1A, ZNF280B, SCRG1, MS4A10, STAG2, PSG2, CD3G, DOK2, C16orf54, FAM124A, PPARA, C9orf78, ABC7-42418200C9.1, ASGR1,
ZSWIM1, NEUROD1, GCM1, MORN3, CNDP1, LLNLF-187D8.1, CCNDBP1, BROX, SLC25A48, AFMID, PPIAL4G, AC004386.4, FKBP9P1, HMGN1P14, SLC29A4, RND1, MYO3B, NOVA1, PPIL6, SLC15A1, PAX5, SYT14, VRK3, CACNA1D, FAM76A,
KLHDC1, SPATA4, SLC26A4, ITPRIPL1, TRIM72, CELF5, HIF3A, GPM6B, U2AF1L4, MMACHC, CNR2, LRRC37A, CEBPZOS, MED15P9, ZNF483, RPS3AP46, BTN3A2, SLC60A2P1, PPM1N, RIPPLY3, EMX2, AC008686.1, RP1-34L19.1, ELAVL3, SCUBE1,
ENPP1, AC083899.1, RP11-93O17.2, GBP1P1, CRB1, RPS2P45, ICA1L, BTBD9, FGF8, RP11-266L9.1, MARVELD3, CSF2RA, USP27X, CACNA1E, ADRB1, SERAC1, TBR1, RP11-38O23.4, LYPD4, GRIA4, DCLRE1C, AC074141.3, KCNMB4, KB-1980E6.2, RP11-503N18.5,
ZNF66, BAG4, LRRC4C, FBXO48, SLC35G5, RP11-350G24.2, MARVELD2, OPRK1, TCEANC, HNF1B, CABYR, RP5-928E24.4, NANOG, AP1M1, AC091493.1, UBTFL11, SRGAP2B, SLC36A3, USF1, ZNF284, SLC41A2, FAM110D, POU2F3, SIX3, LRRC19,
ALG14, IL1RAPL1, RP11-820K3.2, ZC2HC1C, IL12RB1, PIGX, CTD-2062F14.2, SPMIP5, RP11-483G21.3, HTATSF1P1, FAM234B, WBP2NL, RHOXF2B, CCR4, GDF5, GSDMA, AMER3, CDKL1, EMCN, RP11-325O24.5, KLHL30, AGBL2, BCL10, ZNF285, GDPGP1,
NOVA2, TRPM8, RP11-638L3.4, CT45A9, RNF5P1, CT45A8, OR2A2, RP11-788M5.3, DNAJB5P1, HABP2, KRT18P36, NKX3-1, ZNF683, MYADML, ATP5MC2P4, SFI1, SYCP3, BCLAF1P2, HMGN1P16, ADAM5, RP1-203P18.1, CT55, FOXJ1, GAPDHP68, TRMT9B,
RND2, ARHGAP44, CBX3P9, SARDH, RPSAP6, IPO8P1, ZNF578, CDH7, ZNF286B, UNGP1, LMO3, GNPTAB, HMGB3P24, GPATCH2, FBXL17, PDILT, ITGAD, TRIM67, IRX2, TPI1P1, RP11-1021N1.1, SULT1A1, DPF3, SLC4A1, MIXL1,
TLCD2, SLC5A5, RP11-475E11.9, ADAMTS18, RBM43, RP11-217O12.1, ZNF385D, F8A2, AC006509.7, RSPH10B2, EFR3B, PAK5, ANKRD13D, KCNT1, MOGAT3, SLC25A42, AC000367.1, KLHL33, AC005086.2, ANKS1B, GPR83, GNRHR2P1, PCDHGB6, LANCL3, GPALPP1,
KIN, ARID3A, RP11-349N19.2, TNFRSF13C, AP005901.1, MTX1LP, HS3ST3B1, RP11-362F19.2, AC013470.6, TDRD12, DAPL1, ICAM2, ZSCAN4, SLC3A1, RPL7AP66, RP11-628J14.1, AARS1P1, ABC12-47043100G14.2, ABC9-43961700F1.1, ABCB10P1, ABHD17AP8, AC002127.2, AC004386.3, AC004866.1, AC005042.1,
AC005176.3, AC005357.1, AC005626.3, AC006070.12, AC006133.3, AC006133.7, AC006328.1, AC006335.10, AC006335.6, AC006366.3, AC006390.4, AC006445.1, AC006499.9, AC006987.5, AC006989.2, AC007115.3, AC007274.2, AC007274.5, AC007322.1, AC007322.3, AC007322.5, AC007322.7, AC007742.3, AC007967.3, AC007967.4
